regulation of neuron differentiation
Mus musculus, Gene Ontology annotations

Any process that modulates the frequency, rate or extent of neuron differentiation.

Identifier: GO:0045664
Parent terms: is a regulation of cell differentiation
Regulates: regulates neuron differentiation
Child terms with annotated genes: regulation of neuron maturation (18); regulation of mechanoreceptor differentiation (10); negative regulation of neuron differentiation (91); positive regulation of neuron differentiation (119); regulation of photoreceptor cell differentiation (10); regulation of timing of neuron differentiation (5); regulation of stomach neuroendocrine cell differentiation (1); regulation of glutamatergic neuron differentiation (1); regulation of amacrine cell differentiation (4); regulation of dopaminergic neuron differentiation (7); regulation of forebrain neuron differentiation (6)
Aspect: biological process
Evidence codes: IBA biological aspect of ancestor; IDA direct assay; IEA electronic annotation; IGI genetic interaction; IMP mutant phenotype; ISO sequence orthology; ISS sequence or structural similarity; NAS non-traceable author statement

Genes annotated directly (28):
- Ltk (leukocyte tyrosine kinase): involved in, IBA
- Fgf20 (fibroblast growth factor 20): involved in, IMP (results in development of cochlear outer hair cell; occurs in spiral organ of cochlea) PMID:22235191
- Casz1 (castor zinc finger 1): involved in, IBA
- Mir9-1 (microRNA 9-1): acts upstream of or within, IGI with Mir9-2 PMID:18842901; IGI with Mir9-3 PMID:18842901
- Reln (reelin): involved in, NAS PMID:28887403
- Alk (anaplastic lymphoma kinase): involved in, IBA
- Eya1 (EYA transcriptional coactivator and phosphatase 1): acts upstream of or within, IMP (regulates neuron differentiation) PMID:15496442; IGI with Six1 PMID:22513373; IGI with Neurog1 PMID:22513373; IGI with Neurod1 PMID:22513373; 1 more
- Mettl14 (methyltransferase 14, N6-adenosine-methyltransferase subunit): involved in, IMP PMID:31340148
- Rock1 (Rho-associated coiled-coil containing protein kinase 1): involved in, IEA; ISO
- Atoh1 (atonal bHLH transcription factor 1): acts upstream of or within, IDA (regulates neuron differentiation) PMID:14757642
- Pax6 (paired box 6): involved in, ISO; IEA
- Mir9-3 (microRNA 9-3): acts upstream of or within, IGI with Mir9-1 PMID:18842901; IGI with Mir9-2 PMID:18842901
- Bin1 (bridging integrator 1): involved in, ISS; ISO
- Nrep (neuronal regeneration related protein): involved in, IBA; ISO; IEA
- Neurog1 (neurogenin 1): acts upstream of or within, IGI with Six1 PMID:22513373; IGI with Eya1 PMID:22513373; IGI with Neurod1 PMID:22513373
- Ngf (nerve growth factor): acts upstream of or within, IDA PMID:16516892
- Neurod1 (neurogenic differentiation 1): acts upstream of or within, IGI with Six1 PMID:22513373; IGI with Neurog1 PMID:22513373; IGI with Eya1 PMID:22513373
- Nlgn1 (neuroligin 1): involved in, IDA PMID:10892652
- Tfap2a (transcription factor AP-2, alpha): acts upstream of or within, IMP (regulates neuron differentiation) PMID:10842061
- Mir9-2 (microRNA 9-2): acts upstream of or within, IGI with Mir9-1 PMID:18842901; IGI with Mir9-3 PMID:18842901
- Mosmo (modulator of smoothened): involved in, IMP PMID:29290584
- Timp2 (tissue inhibitor of metalloproteinase 2): acts upstream of or within, IDA PMID:15901773; IMP (regulates neuron differentiation) PMID:15901773
- Dicer1 (dicer 1, ribonuclease type III): acts upstream of or within, IMP PMID:17761882; IMP (regulates neuron differentiation) PMID:18997113
- Bcl11b (B cell leukemia/lymphoma 11B): acts upstream of or within, IMP PMID:21752992
- Id2 (inhibitor of DNA binding 2): acts upstream of negative effect, IMP PMID:17681138
- Cdon (cell adhesion associated, oncogene regulated): acts upstream of or within, IMP (regulates neuron differentiation) PMID:16648472
- Ywhag (tyrosine 3-monooxygenase/tryptophan 5-monooxygenase activation protein, gamma polypeptide): involved in, ISS; IEA; ISO
- Six1 (sine oculis-related homeobox 1): acts upstream of or within, IMP (regulates neuron differentiation) PMID:15496442; IGI with Neurog1 PMID:22513373; IGI with Eya1 PMID:22513373; IGI with Neurod1 PMID:22513373; 1 more

Genes annotated directly: involved in, ISO (7):
Wdr62 Nf1 Atn1 Efna3 Numb Mapk8 Dpysl2

Genes annotated directly: involved in, IEA (4):
- Hey1 (hairy/enhancer-of-split related with YRPW motif 1)
- Hey2 (hairy/enhancer-of-split related with YRPW motif 2)
- Heyl (hairy/enhancer-of-split related with YRPW motif-like)
- Prpf19 (pre-mRNA processing factor 19)

Complexes and other annotated entities (1):
- Reelin complex: involved in, NAS PMID:28887403

Further genes annotated to more specific terms (202):
Actr3, Adra2b, Adra2c, Apbb1, App, Arhgef2, Ascl1, Aspm, B2m, Bcl11a, Bcl2, Bcl6, Bdnf, Bend6, Bex1, Bmp2, Bmp4, Bmp6, Bmp7, Bnip2, Brinp1, Brinp2, Brinp3, Calr, Cav1,
Ccl5, Ccr5, Cd24a, Cdk5rap2, Cit, Cntf, Cntn2, Cntn4, Cpne1, Crx, Ctdsp1, Cxcl12, Cyb5d2, Dab1, Ddx6, Disp3, Dixdc1, Dkk1, Dll1, Dlx1, Dlx2, Dmd, Dnmt3b, Dtx1, Duoxa1,
Ect2, Ednrb, Eif2ak4, Eif4e, Eif4enif1, Eif4g1, Epo, Esrp1, Etv5, Fezf1, Fezf2, Fgfr1, Fmr1, Foxa1, Foxa2, Foxg1, Foxo3, Fuom, Gata2, Gdf11, Gdf5, Gdf6, Gdf7, Gdnf, Gdpd5,
Gli2, Gli3, Gpr37l1, Grip2, Gsk3b, Hes1, Hes3, Hes5, Hmg20a, Hmg20b, Hoxa2, Hoxd3, Id4, Ifng, Il1b, Il6, Impact, Irx3, Isl1, Isl2, Itgb1, Jag1, Kctd11, Kdm4a, Kdm4c,
Lbx1, Lin28a, Lmx1a, Lrrk2, Lsm1, Mag, Map1b, Map3k13, Mapk8ip3, Med1, Mef2c, Meis1, Mib1, Mir124a-1, Mir124a-2, Mir124a-3, Mir132, Mir133b, Mir212, Mmd, Mmd2, Mrtfa, Mtor, Mycl, Mycn,
Nap1l2, Nbl1, Nbn, Ncoa1, Neurod2, Neurog2, Neurog3, Ngfr, Nin, Nkx2-2, Nkx2-5, Nkx6-1, Notch1, Notch3, Nox1, Nr2e1, Olig2, Opa1, Pbx1, Pcp4, Phox2b, Pou4f2, Prox1, Ptbp1, Pten,
Ptger3, Rab37, Rac1, Rac3, Rap1gap, Rara, Rest, Ret, Rgs6, Rhoa, Rmp64, Rnf112, Rtn4, S100b, Sall1, Sfrp1, Sfrp2, Sh3gl3, Shh, Shoc2, Sin3a, Six3, Slc6a4, Socs2, Sox11,
Sox2, Sox3, Sox5, Sox8, Sox9, Spag9, Tbx6, Tcf12, Tcf3, Tcf4, Tgif1, Tgif2, Tiam1, Tle6, Tlx3, Trim32, Trp73, Trpc5, Trpc6, Tunar, Vwc2, Vwc2l, Wnt3a, Zc4h2, Zeb1,
Zfp536, Zhx2
